plasma membrane organization
Candida dubliniensis CD36, Gene Ontology annotations

A process that is carried out at the cellular level which results in the assembly, arrangement of constituent parts, or disassembly of the plasma membrane.

Identifier: GO:0007009
Synonyms: plasma membrane organisation
Parent terms: is a membrane organization; part of endomembrane system organization
Child terms with annotated genes: plasma membrane phospholipid scrambling (1); regulation of plasma membrane sterol distribution (1)
Aspect: biological process
Evidence codes: IEA electronic annotation

Genes annotated directly (3):
- CHO1 (CDP-diacylglycerol-serine O-phosphatidyltransferase): acts upstream of or within, IEA
- KIN2 (serine/threonine protein kinase): acts upstream of or within, IEA
- LAG1 (sphingosine N-acyltransferase): acts upstream of or within, IEA

Further genes annotated to more specific terms (2):
- PRM1 (pheromone-regulated protein)
- CD36_54070 (uncharacterized protein)
